Disease: Alopecia, Androgenetic, 3
Species: Homo sapiens
Database: DisGeNET, all sources
UMLS: C2676272
Class: Disease or Syndrome

Score 0.1 to 0.3 (39):
RUNX1, EBF1, FGF5, EIF3E, IRF4, MAPT, MKLN1, OPHN1, SRD5A2, TBX15, SSPN, SLC14A2, FAM53B, EMC2, HDAC9, EDAR, FAF1, DKK2, KLF15, MEMO1, MRPS22, THADA, WNT10A, LRMDA, DPY30,
GORAB, DRAIC, CIROZ, SPPL2C, OFCC1, LINC00670, KANSL1, RSPO2, MAPT-AS1, LINC01432, ARL17B, HOXD-AS2, MKLN1-AS, GORAB-AS1
